L-lysine catabolic process
Candida tropicalis MYA-3404, Gene Ontology annotations

The chemical reactions and pathways resulting in the breakdown of L-lysine.

Identifier: GO:0019477
Synonyms: L-lysine breakdown; L-lysine catabolism; L-lysine degradation
Parent terms: is a amino acid catabolic process; is a proteinogenic amino acid catabolic process
Aspect: biological process
Evidence codes: IEA electronic annotation

Genes annotated directly (2):
- ARO8 (bifunctional 2-aminoadipate transaminase/aromatic-amino-acid:2-oxoglutarate transaminase): acts upstream of or within, IEA
- ARO9 (aromatic-amino-acid:2-oxoglutarate transaminase): acts upstream of or within, IEA
